# Hes6 (hairy and enhancer of split 6)

Organism: Mus musculus
Source: RegNetwork

Targets (11):
Barx2, Ep300, Mycn, Foxa2, Ssbp3, Hes1, Tef, Hif1a, Arnt, Msc, Tle1
